# ZHX2 (zinc fingers and homeoboxes 2)

Organism: Homo sapiens
Source: ChEA3, ReMap ChIP-seq library
Content: genes near the strongest ChIP-seq peaks of the factor, merged over experiments

Putative targets (1452):
CIRBP, MIDN, ATP5F1D, CIRBP-AS1, CBARP, FAM174C, TCEA2, SOX18, ASPSCR1, CBX4, SLC16A3, MIR6787, LINC01977, SECTM1, LRRC45, CD7, CENPX, EFNA2, NOTUM, RAC3, ARID3A, PIM3, C20orf204, MIR6821, TRIM47,
MIR4321, KISS1R, AMH, MYADML2, CBX8, CCDC57, TTC31, CCDC142, MRPL53, DCXR, MOGS, MIR6813, OAZ1, JSRP1, WBP2, PYCR1, MIR483, COX19, WBP1, CTDSP1, TUBB4B, MIR26B, CYP2W1, SKI, R3HDM4,
TEX19, SLC34A3, INO80B-WBP1, INO80B, JUNB, RNU6-2, TMEM259, RNF224, RGS19, MIR5684, MRPL28, CNN2, OPRL1, LBX2-AS1, PLEKHJ1, MIR6791, LBX2, VAMP2, LINC01970, GPR108, TGFBR3L, TRIP10, CYSRT1, HEXIM1, NOL3,
PER1, SF3A2, HES4, FAAP20, HSF4, MIR6789, TRIM65, CIMIP2A, SNAPC2, ISG15, C3, RNF208, IGF2-AS, PERM1, IGF2, PCGF1, MILIP, MIR1227, MAFG, STPG3, FGFR3, IER2, STX10, PGAP6, GRIN3B,
TPGS1, HEXIM2, GPX4, TRADD, SNORD118, STPG3-AS1, MIR4530, TTYH3, PRDX2, UNC13D, PLEKHG2, FBXL8, ZFP36, NELFB, RPS21, CENPB, CDC25B, POLR2E, TMEM107, MAP2K7, TLX2, MATCAP1, ABCA7, METTL26, MCRIP2,
PLCD3, LKAAEAR1, UBC, MIR5188, UTS2R, SPEF1, ACBD4, CTXN1, WFIKKN1, RASSF7, LMNTD2, CDT1, PLK3, CDC34, ID1, ADAP1, PRR35, MIR3193, HSP90AB1, WDR18, SSTR5, MADCAM1, DYNLT4, SSTR5-AS1, RTKN,
PLEKHN1, NME4, PIGQ, NHLRC4, MRPL38, CSNK1D, LAMA5, ABHD16B, BTBD19, CALML6, PEAK3, RNASEH2A, LRRC56, HRAS, MIR212, MIR132, TBX2, HIC1, TEDC1, WDR90, SIRT7, TMEM52, SLCO4A1, VPS28, PIEZO1,
LINC01730, SEPTIN9, ICAM4, APRT, ICAM5, H3C2, H4C2, LINC01836, ICAM1, H2AC4, OGFR, VAMP5, OGFR-AS1, LIME1, TPD52L2, SLC26A1, SPATA2L, NOL4L-DT, VIL1, GZMM, DECR2, NR2F6, SLC2A4RG, MIR3176, LSM4,
MIR210, PTBP1, MRGBP, MIR6883, PRPSAP1, MIR210HG, AXIN1, MIR3189, OVCA2, EXOC3L1, CRIP1, GDF15, RPLP2, IRF2BP1, PIDD1, IDUA, DGKQ, SLC39A4, IER3, IER3-AS1, ADSS1, ZNF503, SLC25A22, FLOT1, SLC11A1,
TNFRSF14, FZD5, HSD17B1, H2BC3, KLF16, ZNF503-AS2, H4C1, EFNA1, TNFRSF14-AS1, RAB40C, PANO1, SOWAHA, KLHL17, SNORA52, GAL3ST2, MIR4647, CAPN10-DT, GPS1, CAPN10, H3C3, LRRC25, CCDC106, DUSP1, RNF181, MIR6893,
H3C1, FASN, PPP4C, C20orf181, TBX2-AS1, FKBP2, RNU6-927P, ARHGAP45, LINC02875, B3GNT9, E2F4, RFNG, ZNF692, TUBB3, RN7SL353P, BEST4, HNRNPF, SHROOM1, COASY, SREBF1, NOC2L, MIR548H2, CABLES2, GSDMD, SPHK1,
PTMA, C1QTNF8, TONSL-AS1, PPP1R14B, ZNF512B, NTMT1, CPSF1, RN7SKP175, ZC3H3, SLC50A1, ANKMY1, NAGLU, GSE1, BSG, RNU6-9, ADISSP, BHLHE40-AS1, MIR3188, PRM1, PNPLA2, DQX1, MED16, FN3K, TRIM41, TFEB,
MIR4638, ZNF581, SLC35B2, SNORD3J, SOCS3, LINC01270, VPS9D1-AS1, JUND, ZNF580, EDF1, RNPEPL1, PKP3, VEGFB, BHLHE40, CEND1, DCTPP1, MIR1244-1, TRIB3, PLCB3, ZNF672, H1-1, NDOR1, MC1R, MIR4745, TMEM203,
TTC6, ZFP36L2, CLIC1, AP5S1, MIR5587, MSH5, MSH5-SAPCD1, MGAT4B, MED29, FOXA1, PHPT1, PAF1, MAMDC4, BORCS6, NR1D1, CDC42EP1, SOX12, DNAJC4, RN7SL513P, COL9A3, SQSTM1, DPH1, TBX6, PGPEP1, TFAP4,
LINC02166, GPR137, TONSL, LINC01126, PHRF1, ZNF367, MSRB1, U2AF2, CCDC85B, DAZAP1, PRM2, MIR33B, BEST2, KDM6B, SSBP4, FIBP, TRIM7, EXOC3L4, MIR6777, BAD, ALDOA, FTL, USP39, TRAF2, CDK3,
GREP1, CRACR2B, HTRA2, RNF126, ESRRA, ZBTB7A, MIR6849, MIR1234, PKMYT1, TPRN, TMEM150A, MLX, DPM3, NDUFB10, SEPTIN8, RPS2, SNORA64, SNORA10, SNHG9, CBX2, SNORA78, GAMT, AUP1, RPL3L, CATSPERZ,
SLC22A31, H1-0, NRL, PCYT2, DCAF11, ZNF213-AS1, LINC01962, NRSN2-AS1, RNF151, NRSN2, GCAT, PRM3, TRPT1, UCKL1, RNU5E-6P, FUOM, AJM1, HMGN4, ZNF213, PYCR3, MIR4309, NUDT22, AMDHD2, FGFRL1, RHOT2,
TMEM88, RNU6-384P, RN7SL236P, TBL3, SCO2, SDF2L1, SNORA80C, FSTL3, NPW, ZNF598, DDAH2, MIR301B, ZNF276, EEF1D, KCNK4, TYMP, MIR130B, ZNF771, LINC01342, YPEL3, PSME1, RN7SL219P, CTSZ, HSD3B7, KHK,
TIGD5, DUS1L, PLEC, ZNF784, GNB1, AGRN, VPS9D1, ENTPD2, TNRC18, SAMD10, ATP6V0C, MIR939, GATD1, PSD, BAX, EMC9, CD151, FITM1, ATP9A, ZNF775, FOSB, C6orf47-AS1, ID2, BAG6, GFUS,
CTSW, ADM, APOM, CYB5D1, RPS15, FOSL1, ZGLP1, C6orf47, CAPN15, MIR6775, REXO1, LINC00235, BCOR, UCKL1-AS1, CEMP1, FLNB-AS1, MYORG, ID2-AS1, MIR3178, CLDN9, PRPF6, IRF2BP2, RN7SL126P, SAMD1, ABALON,
PRAP1, RBCK1, DUSP28, CIMAP1B, TECR, ABHD17A, FBXL15, GPRC5C, RTN4RL1, LINC02323, AMPD3, PHF13, MIR7703, HDAC5, PRKACA, TNP2, NHERF2, PGS1, NEAT1, BCL2L1, BABAM1, FOXA2, TOR4A, RN7SL121P, SEPHS2,
ERCC1, SAPCD2, LINGO3, MROH6, SLC4A11, HCG11, MIR661, MIR3187, STX1B, LINC00261, NPDC1, FAM50B, MIR4479, APC2, HCG20, CSNK2B, MIR1915HG, LRRC8E, MIR1229, ZBTB46, IL40, ZNF778, CDC42EP4, HES5, KLHL21,
TRMT112, PRDX5, SEPTIN1, MIR1915, PLEKHH3, REPIN1, H1-2, EFEMP2, SLCO4A1-AS1, MSL1, EMILIN1, NOXO1, GFER, CCND1, VSIG10L, RNF31, DIDO1, ELMO3, OCEL1, C9orf50, GID8, PAQR4, LINC01637, STX4, JMJD6,
METTL23, TLE5, APOC1, GPANK1, RNU6-993P, UAP1L1, ATF4, RHOF, ISYNA1, C19orf67, PSME2, ZFP36L1, NAPRT, HCN3, SLC43A2, PGC, SNORD38A, ARHGEF16, GALR3, RHBDL1, CLK2, PANK4, PDLIM2, MXRA7, RNY4P36,
TMC6, CUEDC2, TOB1, AP3D1, GAPDH, AGXT, LASP1, SAP25, LINC01089, TRIM28, DOT1L, IRF2BPL, RN7SL525P, ALG12, PLA2G15, RNU6-502P, GRINA, FN3KRP, ETFB, SETD1B, ZNF205, SBF2, RNA5SP463, GPER1, DEAF1,
TMC8, MIR639, TBC1D14, PLTP, THAP11, TNFRSF12A, LINC01273, ZBTB48, ERF, DNAJB1, RNH1, ZFTRAF1, FDX2, CNTNAP1, SCARB1, CRELD2, ZBTB45, MYPOP, ITPA, CDK10, TUBB1, RNU2-4P, KIFC2, ARHGAP27, TBCD,
CLDN6, SNORD46, PPP1R3G, NQO2, LINC01011, MAZ, LINC00910, ANGPTL8, IQCN, TOB1-AS1, PSENEN, U2AF1L4, ARFRP1, PCK2, LINC01132, STUB1, ARHGEF17, MIR3944, LINC00315, CARHSP1, LAMA5-AS1, VKORC1, SYNGR3, LINC01569, ZNF48,
MRPL4, BCKDK, MXRA8, RNU6-850P, SYNJ2, RPS16, FOXA3, SLC29A1, DVL1, SIGIRR, SLC7A6, MAFK, HEXD, ZNF668, ZGPAT, ZNF646, CCDC116, IGFLR1, SNORD55, RPS19BP1, OGFOD3, PDPK1, SUPT5H, MAP1LC3B, GADD45B,
JUP, PEDS1, LBHD2, CXXC5, PNPO, PEDS1-UBE2V1, PUSL1, SP2-AS1, AIFM3, TRAF7, LIN37, DEF8, C6orf136, NFKBIE, PPM1N, AXIN2, SYMPK, SNHG19, CNPY4, LINC02139, TAF6, ESRP2, ECHS1, MRPL12, SIVA1,
CCR10, ACTG1, SNORD60, ACAP3, CMIP, OST4, MYL11, NKPD1, RPS8, TUBB, MIR4999, RAB11B, MIR6807, CIMAP1D, NUTF2, ANTKMT, CXXC5-AS1, PRCD, NPB, DDRGK1, THOC6, RAB11B-AS1, TBC1D10B, PCIF1, VAMP8,
ANKRD9, GGCX, ACY1, ABHD14B, ACP1, GADD45GIP1, HCFC1R1, LTO1, CEBPA, NINJ1, SH3BP5L, JMJD8, S100P, CRIP2, MIR6808, HM13-AS1, C19orf25, MLLT10, MIR146B, GNA11, RN7SL156P, SLC27A5, CEBPA-DT, C2orf68, MIR6727,
CFL1, POLR2L, RARA-AS1, NDRG2, MIR3124, CENPT, LINC02481, MIR4316, CALY, ARHGEF40, E4F1, TSPAN4, HDAC11, GET3, HDAC11-AS1, SLC25A10, GSK3A, PRSS53, MCM7, METRN, DAND5, WDR24, CLDND2, TLDC2, AP4M1,
APOE, PRRT2, CYBC1, FBXO31, MIR328, HAGHL, CCDC78, SAPCD1, CHMP2A, RTN2, CDK4, TLCD3B, RNU6-1137P, SNORD96A, SKIDA1, TAS1R3, YDJC, ABHD14A-ACY1, NUPR1, SH2D3A, LTC4S, SNORD95, C1orf159, FBXL16, DOCK6,
RNU6-131P, TRABD, CGREF1, MARCHF9, CYGB, VMAC, MAN1B1-DT, CAPS, LY6G5B, FBXL18, MAN1B1, NDUFA11, POLR1C, PRXL2B, LTBR, SDC1, NDUFS7, APOC4, APOC4-APOC2, BOK-AS1, MISP, BOK, SH3YL1, MBLAC1, HS1BP3-IT1,
MARCHF2, AHCY, INTS11, CPTP, PCBP4, MDC1, LRRC73, BCL6, LINC01775, C8orf58, SH3BP1, TRIM8, UBTF, RNA5SP440, F12, SAPCD1-AS1, FUT7, SLC17A9, ANKLE1, SETD1A, TRIB1, CHKA, PRR7-AS1, FAM167B, SERPINB6,
PFN1, ARSA, SMOC1, PRR7, MTCL2, CELSR3, NEDD8-MDP1, CISD3, GMPR2, NEDD8, DDA1, INHA, GRK6, SCNN1A, UPK3A, H2BC17, H2AC17, H3C12, SNHG16, SERPINE1, P4HB, NARF, LY6G6C, LINC02585, OBSL1,
HEXD-IT1, MIR6786, LGALS2, MIR612, B4GALNT4, TRIR, CYP27B1, USHBP1, ABHD8, PGP, TM7SF2, NEU4, MYMX, ARL4D, APOC3, MFSD11, ZNF747, PAGR1, ENO3, PANX2, KREMEN2, RNA5SP448, D2HGDH, SNORD1C, ZNHIT2,
RNA5SP192, CHMP1B, CHMP1B-AS1, INF2, CTF1, ALYREF, MUS81, MCRIP1, EVPL, ADCK5, RN7SL105P, SPAG7, LINC02288, PPP1R27, NEU1, LCK, MRPL49, MIR6769A, FSCN2, REEP6, EEF1AKMT3, PCSK4, REX1BD, TOB2, BCL7C,
FAU, MTA1, HES1, SYNGR2, UBE2M, RN7SL636P, MIR636, MRFAP1L1, HSPB6, PFN3, MIR6726, RPL23, KIF22, PROSER3, MZF1-AS1, ANAPC11, PLPPR3, PCGF2, KAT8, MIR762, MALAT1, ZNF865, MIR1199, PAOX, IFRD2,
YY1, LMNB2, BRICD5, RPL41, NAA80, HYAL3, CARD19, MGRN1, AHNAK, RACK1, CRELD1, TSC2, ARHGDIA, VAT1, AURKAIP1, SPIRE2, ABCA2, MDP1, ZNRF1, RND2, SCAMP3, NR0B2, SNORD1B, METTL1, CASKIN1,
ARL16, MIR6773, RNU7-26P, SNORA21, TMEM80, APOC2, ZC3H10, MIR6864, EPN1, LINC01271, SNORD1A, ESYT1, HGS, EHD1, SRSF2, CBLN3, NTHL1, SLC38A3, PPIL2, ZNF768, PRKCZ-AS1, MISP3, MIR6865, SLC44A4, SNX33,
MLST8, PPP1CA, IFI35, HAPSTR1, HOXA4, SDR39U1, FBXO24, CHMP4A, ESYT2, B4GAT1, BRMS1, ZCCHC3, MIR192, MIR194-2, APOA4, GPR35, MIR6757, ABHD14A, MIR4775, UBALD1, PPP1R3E, STC2, RAD23A, ING5, ID3,
TMEM134, APOA1-AS, IMP3, MVP, ZNF837, ABHD1, TCFL5, TBC1D10C, MIR194-2HG, KHNYN, HOXA-AS3, ODAD1, GASAL1, RHBDF2, GPAA1, SRMS, FNDC11, SNORA21B, TM4SF5, EMP3, EPS8L2, EHMT2-AS1, WDR59, GREB1, FANCA,
SELENOO, LINC02908, LINC00677, ELL, PSMC3IP, BLOC1S4, RN7SL850P, VAV2, EHMT2, C2, TIMM44, NACC1, LZTS2, DTYMK, FBRS, ANGPTL4, RHBG, SLC7A5, MIR6847, PRR14, NOL4L, CCT3, LINC00963, MIR6751, TNFAIP2,
CIC, LINC00205, LINC00659, PRKCZ, EXOSC4, RNF114, RPS6KB2, VMO1, FIZ1, MED11, HOMEZ, PDXP, AP3M2, POFUT2, CHKB, RN7SL684P, EPOP, NKG7, MIR6872, APOA1, FBXL6, HROB, MIR106B, FLT3LG, CYC1,
PHLDA3, PTK6, CXCL16, BMF-AS1, ZFAND2A, STK40, ZMYND15, SCAMP4, KDF1, NANOS3, GLTPD2, MIR93, FOXK2, GIPC1, PSMB3, MIR6737, CDS2, TMEM151B, GNAT1, PCNA, ADAT3, IFFO1, SEMA3B-AS1, SEMA3B, SCARF1,
KLHDC7B, HNF1B, IGFBP1, MIR25, MAPK8IP2, MIR647, UQCC4, PLXND1, PA2G4, TNS2, SPAG4, RCOR2, PATZ1, SERPINF2, TRMT1, SLC25A39, SLC34A1, NFIL3, LRCH4, BCL2L2, RNU6-287P, ZNF839, MIR6790, AZU1, COMTD1,
RNA5SP383, TRAPPC6A, RN7SL215P, GTF2F1, CSTB, TMEM121, TINF2, MIR4645, SYNJ2-IT1, LSMEM2, RNASE8, SERPINB1, LINC01521, CREB3L4, MPIG6B, RPS5, BMPR2, GPT2, SLC66A2, ZBTB14, CARNS1, FRAT1, BCL2L2-PABPN1, SLC16A5, CRTC2,
ZSCAN10, MIR4726, CCAR2, MIR4754, MIR4651, PROC, AGBL5-IT1, FKBP5, MIR4292, MIR6782, ERBB3, NHERF1, IGF1R, ZNF524, RPL13A, MIR3615, MIR6885, RIN1, TMEM250, TST, MCFD2, HYAL2, RNU6-1238P, BLOC1S3, SLC39A1,
MIR6747, FOXH1, CATSPERQ, FERMT3, SNX15, GPR152, NCAPH2, G6PC3, WDR54, FTH1, CABP4, UNKL, PRR15L, ODC1, CDHR2, CORO1B, MRPL34, RGL2, WDR46, PFDN6, MIR6834, RPL27, MPST, C2orf81, TMEM184A,
STMN3, SNORA80B, SLC52A2, RSPH9, SYVN1, RTEL1, MIR3909, MIR6784, NAIF1, SLC25A25, HCN2, ANG, TOM1, RNASE4, KIAA2013, RNU5E-4P, MIR6069, PIGO, RNU5E-1, MIR3132, NUDT16L1, TLNRD1, MIR3692, ZNF487, LMF2,
MIR1914, SLC35G6, VWA7, RPL29, HYAL1, ZBTB12, FBXL19, SMIM1, MIR6750, YIPF3, MIR6873, PTPRCAP, RPS6KB2-AS1, ZHX2, C20orf203, GPATCH3, BBC3, TICAM1, RTEL1-TNFRSF6B, TACC3, TLCD1, HOXA5, DNASE1L2, TMEM129, FKBP8,
FBXL19-AS1, MTSS2, NUDC, ATAT1, MIR6515, SHC1, PRRT3-AS1, ARRDC1, LRMDA, TMEM105, TUSC2, PRSS57, SYTL1, ASF1B, ZNF628, CKS1B, RNU6-961P, RNA5SP473, TALDO1, TNFRSF6B, GALK1, SCNN1D, SOCS1, NEK8, INTS1,
CCNL2, PPP1R16A, ASGR1, NOP53, ZNF497, IRF9, PYGO2, MIR6088, GDPD3, RAVER1, GNAI2, MIR5787, TPX2, PHYHD1, PSPN, VASP, CARD10, PDZD7, SIX5, SFXN3, COG1, HSBP1L1, MIR4258, GALE, RNU6-882P,
HNRNPL, MLLT6, RN7SL140P, ORAI3, UBA52, SNORD32A, TMEM253, MIR6879, TUBB2A, TAF4, SNORD4B, USE1, OSGIN1, CEBPB, SNORD42A, USP3, ENTREP3, CALR, RILP, SH3GL1, RNU6-20P, MYADM, WDR74, RNU2-2, NR6A1,
SLC25A11, MIR5093, EEF1G, GABARAP, SNORD4A, ANKRD39, ANKRD13D, LINC01451, ZNF263, CUL7, LINC00921, MIR4734, ANKRD23, ZNF623, COPS6, LINC00523, MNT, LINC00887, POR, RNU6-866P, INS-IGF2, GTPBP6, RANBP3, MAF1, RNF167,
HMOX1, MIR4514, PHF23, MRPL2, HABP4, EPHA2, SIRAL2, PRCC, ROCK2, PLIN3, MIR3195, MRPL24, ZBTB4, SNORD42B, IL17RC, ITGB2-AS1, CATIP-AS1, THAP4, PRR5-ARHGAP8, INS, THAP3, POLR2A, NAT14, LYPLA2, CCDC9,
AMBP, GRN, SNORD33, ATG4B, CTDNEP1, ELP5, NSMF, CDH15, KXD1, NEURL2, SNHG32, SNORD48, DM1-AS, ISOC2, OLFML2A, CDKN1A, HLA-DMA, STOML2, PELATON, MIR658, MIR23A, CEBPB-AS1, MIF4GD, CCDC51, TMA7,
ATRIP, STX5
